# FOSL1 (FOS like 1, AP-1 transcription factor subunit)

Organism: Homo sapiens
Source: ChEA3, GTEx co-expression library
Content: the 300 genes whose expression follows the factor's most closely across GTEx samples

Co-expressed genes (300):
NIP7, DDX21, MIR221, TNFRSF10D, PHLDA2, EIF4A1, MAK16, NOLC1, RND3, PPRC1, ABL2, TAF1B, DCAF13, UCK2, MT2A, GNPNAT1, CDKN1A, BRIX1, SERTAD1, TUBA1C, LINC01204, ABCE1, TNFRSF12A, GNL2, NIFK,
ULBP2, WDR43, NXT1, GARS1, UTP3, SPHK1, HMGA1, PUM3, GART, ULBP3, PNO1, FJX1, SLC20A1, HAS2, HS3ST3A1, GTPBP4, STEAP1B, DNTTIP2, ANXA2, TARS1, PTRH2, ACBD3, MRTO4, PANX1, BYSL,
BCL10, SEH1L, MYC, PSME3, RPSAP52, EIF5A, SNAPC1, HIF1A, TUBB6, ARSJ, UTP14A, NANP, HMGA2, POLR1C, GAR1, RIOK1, EIF2S2, IGF2BP2, NOP2, NOL10, SERPINE1, ATG101, YRDC, NOP16, TPM4,
WDR4, LNCOG, SRFBP1, STEAP1, EMC1, PNP, C11orf91, UGCG, CKAP4, EIF4A3, ECT2, ETF1, AGAP2-AS1, LINC00941, RPP40, FRMD6, SLC1A5, ADAM17, IKBIP, EIF2S1, LINC02454, GRWD1, DCUN1D5, LOXL2, DKC1,
UTP15, PLK3, SNORA52, ADAM9, POLR1F, POLR1G, MSANTD3, RRP9, DCBLD2, FGF5, ASCC3, EMG1, RFX8, AEN, CCL7, THBS1, LRRC8E, MYOSLID, LMNB2, CALU, ITPRIPL2, CD109, TOP1, GFPT2, SLC7A1,
BDKRB1, SNORA71A, CCT5, TRAM2, WDR3, IFNE, IER3, BZW1, LMNA, RPF2, ITPKC, LINC01465, UAP1, PES1, BCL2L2-PABPN1, TNFRSF10A, SNORD83A, ADAMTS6, ARHGDIA, SNORA48, RUVBL1, INSYN2B, CLCF1, GNL3, PMM2,
CSNK1A1, SNHG15, LRRC59, NAA15, POP1, PLOD2, LINC00960, RPL13AP20, SNORA71C, TGIF1, DHX33, PHLDA1, OR7E12P, RCN1, ELK3, PDE12, SLC25A32, ZPR1, NIPA2, FTSJ1, MIR17HG, HEATR1, PRPF4, ATP13A3, NOP56,
IARS1, OXSR1, SNORA73B, SNORD16, SRP72, CYTOR, XPOT, CTSL, HAS3, YY2, LINC01117, TOMM5, TRMT6, CCDC71L, SHC1, TMEM185B, GABPB1, DCUN1D3, NOP58, HTR7P1, LTV1, MAGOH, UMPS, NT5E, SPTY2D1,
RAET1E-AS1, PALM2AKAP2, MGAT2, TNFRSF10B, GLRX3, SRGAP1, UTP25, NME1, VASN, MMP19, CCDC59, GTF2H3, CNIH1, SNRPD1, NUDCD1, MPP4, NUDT15, SNHG3, TWIST1, TIGAR, PCDHGA11, MMP1, CMKLR2, SNORA71B, LINC02104,
KTI12, NOM1, YARS1, CHAMP1, HNRNPAB, G3BP1, PIM1, TWIST2, SERPINB2, LOX, RBM7, MIR4435-2HG, NPM3, NRAS, EPRS1, SCFD2, AZI2, DUSP5, TICAM1, UTP4, TMX1, URB2, KIF23, WDR36, PUS1,
LINC00619, YTHDF2, TSR1, GPR176, FOXD1, SNRPF, MCMBP, LINC02915, YIPF5, AP2S1, POLR3D, PBDC1, NUCLEOLIN, MED1, CXCL5, RRS1, SNORD83B, RPL7L1, COL6A3, TFPI2, ZC3H12A, LINC00707, PRKDC, UTP20, TIMM8A,
LDLR, HYCC1, MAPK1IP1L, SWINGN, AREG, CDK4, TP53RK, NOCT, CCT6A, RAP2B, MYOF, RARS1, QTRT2, MIDN, DTYMK, LDHA, ALYREF, EREG, SNORA68, GPX8, ADM, RAN, ULBP1, RRAS2, MT1L
